GO term: vitamin D binding
Species: Macaca mulatta
Database: Gene Ontology annotations
Description: Binding to vitamin D, any of a group of related, fat-soluble compounds that are derived from delta-5,7 steroids and play a central role in calcium metabolism. Specific forms of vitamin D include calciferol (ergocalciferol; vitamin D2) and cholecalciferol (calciol; vitamin D3).
Identifier: GO:0005499
Parent terms: is a steroid binding; is a vitamin binding
Child terms with annotated genes: D3 vitamins binding (3)
Aspect: molecular function
Evidence codes: IBA biological aspect of ancestor; IEA electronic annotation

Genes annotated directly (2):
- VDR (vitamin D receptor): enables, IBA
- GC (GC vitamin D binding protein): enables, IEA; IBA

Further genes annotated to more specific terms (1):
CYP2R1
